Set: screening
Species: Homo sapiens
Database: Harmonizome dataset GeneRIF Biological Term Annotations
Set type: biological term
Association: gene-biological term associations from literature-supported statements describing functions of genes
Measurement: association by literature curation

Genes (558):
MMP7, GJB3, PIK3CA, OTOF, PEX2, NRXN1, FMR1, MYO7A, S100B, IDH2, ITPA, CHEK2, KIT, FLNA, TSHR, BAIAP2L1, EXT1, PDGFRB, FOXC2, CETP, CXCL8, CUBN, BSCL2, FGA, MYH7,
EFNB2, MTRR, MAP3K8, ACOT13, COL18A1, FAM161A, RPS6KA2, TMIE, MUC16, CDKL5, UPK1B, COL4A3, MYH14, CEBPA, NRAS, VAPB, AHSG, ESR1, ZIC2, PISD, PRNP, BCL2L1, HBA1, GRN, ERBB2,
TRIM21, CHRNA4, IAPP, HSPB1, SERPINA1, GJB2, ALDOB, SLC26A4, NOTCH3, MPZ, SLC15A1, NMUR2, GNAS, AMN, MMP1, OFD1, GDF9, SLC25A13, CHD5, UBE3A, GADD45A, SDHB, PRPH2, WNT5A, MT-CO1,
SYNE1, ATM, DOK7, SEPTIN9, PRSS2, RGN, PLAC4, KMT2D, BMAL1, COL7A1, ARX, DMP1, EDAR, ALK, ERBB4, GNA11, PTGS2, ABL1, XIAP, BIRC5, HFE, QPRT, SLC2A9, CFTR, HBE1,
PCDH15, G6PC1, CACNA1H, CPT2, HAVCR1, RALGDS, HSPA4, GOLGA3, TMEM127, PRKN, PCA3, IRF6, DICER1, AZF1, FGG, FGFR3, SERPINC1, MCOLN1, CSF1, SPAST, PTEN, ISCA1, NTRK2, NUB1, MECP2,
TNF, CACNA1A, APP, PTS, LIPG, NOD2, CPT1A, TECTA, SMN1, PDZK1, ACE, USH2A, TNFRSF11B, MAST3, EYA1, SH3D19, F5, PDE4D, SYCP3, LRRK2, CYP2C19, SEZ6, ALB, THBS1, ZDHHC11,
PHEX, GDF15, MIR150, ACVR1, POLH, DPEP1, EHMT1, FGB, GPR35, CSE1L, CREM, SUMO1, NPBWR1, RAB5A, CHRM2, FGFR4, HBB, FN1, DPP4, KCNE5, PCTP, KCNQ1, NEWENTRY, PI4KA, TCF4,
RASEF, VEGFA, G6PD, INHBA, C3, HLA-DQB1, HK1, FLT1, LHFPL5, MAP1B, FZD4, GLB1, SCN5A, TNIP1, CALCA, NRXN3, MLH1, F8, STAT1, YBX1, CD244, PTCH1, CEP290, JAK3, PAX3,
NCOA4, IRS3P, TTR, CYP7B1, MEST, PAH, AIG1, FGF23, CYP2A13, CDKN2A, HMBS, SKA3, LCN2, TMEFF2, BACE1, LPL, RAI1, GLDC, FGFR2, FCGR1A, MT-ATP6, RBCK1, TLR2, TRPM2, ECE2,
SLC19A3, SQSTM1, ABCB11, CTNNA3, TRIM37, REN, MIR129-1, WDR1, PKD1, ADAMTSL2, MC4R, PANK2, H19, DNASE1L1, APC, SOX2, FCGR2A, CYP2C8, BRAF, FTO, SDHC, MTHFR, CRB1, MYBPC1, IDH1,
SFRP2, KBTBD13, ALDH1A1, HTT, BBS4, MB, SNCAIP, GDF6, RAD51, INSR, LDHB, RS1, TPO, CST3, MEN1, TEK, PPME1, SLITRK1, AFP, NDP, S100A8, AMOTL1, LEP, MGMT, SDHD,
ANLN, BRD4, PKD2, CKBE, VCP, MSH6, MYBPC3, DPYD, MIA, GHRHR, CTTN, RET, BMP15, UBIAD1, SLC13A5, RYR1, NSD1, ADRA1A, GPR180, IGFBP7, TSPYL1, LGALS13, ACADM, RAB3A, H2AX,
PDLIM1, HBA2, SFTPC, SERPINE1, IKBKB, PTPN11, GH1, MAP2K1, TMEM184B, KEL, OTC, SORT1, DMD, GJB6, NQO1, PLK1, CD14, IL1B, CDH1, NLRP3, PGF, CALR, BCHE, FGFRL1, MT-TW,
FCER1A, VPS13A, SEM1, SHOX, F7, CYP2C9, MLYCD, HMX1, SH2D1A, GUCY2D, PROS1, IFNG, BEST1, PCSK9, SLBP, DKK1, FLT3, RPGR, C9orf72, TPP1, COQ8A, SLC6A8, HGF, ARRB1, PYCR1,
BRCA2, MSX1, FDFT1, PBK, OTP, RANGRF, KISS1, ACAD9, FOLR1, KLK3, TREX1, ATL1, COL4A2, EGFR, ITPR1, SOD1, GAA, RB1, MYH9, ABCA4, RP2, NFE2L2, ACTC1, SLC4A1, HHIP,
PMS2, CTNNB1, MAPT, FBXW4, CUX1, PPP1CB, SLC22A5, FTSJ1, F11, CYP2E1, NKX2-5, CBLIF, ADRB1, TOMM34, NR3C1, FBN1, NPHS2, RYR2, SPART, PGC, PDHA1, NF2, NR2E3, TGFB1, HSPE1,
SLC22A4, CAPN3, KCNE1, GNB5, LGI4, NPPA, ALOX5, STK11, KRAS, RAD51D, F2, HLA-DQA1, SHH, NCDN, CHD7, GATA2, IGF2, DES, ADIPOQ, DOCK3, GALNS, ALDH7A1, KMT2A, EDA, RCOR1,
NF1, ADAM12, VPS13B, BDNF, ATP13A2, GNAQ, CRTAP, SNAI1, POU4F1, HLA-B, CYP21A2, ACADSB, TNFSF11, TNFRSF1A, P3H1, FCGRT, MSH2, PHF6, ICOSLG, JAK2, FCGR2B, PDZK1IP1, GYPB, PKHD1, BRCA1,
PKM, SMN2, CPA5, CTSD, GSTP1, MAP2K2, COL4A1, NPM1, IL6, PMP22, TF, DYSF, SCGB2A1, TNFSF8, ZDHHC1, BTD, VKORC1, BMP6, ABCG2, MTR, GJB1, SLX4, TSHB, PROC, MIR34C,
LTB4R, PRKAR1A, KIF5B, RCHY1, CDH23, SGCE, MC1R, KCNH2, GJC2, LDHA, IL34, CREBBP, ESR2, MEIS1, SLC12A3, NR4A2, MYC, WNK1, S100P, MNX1, PGR, VHL, SIX1, NTRK1, ZDHHC3,
HSPBP1, INS, HCP5, UCP2, NRL, SIX5, EFNB1, DAXX, PMM2, PDGFRA, DEL22Q11.2, GATA6, LDLR, GCK, MIR129-2, GPX4, NAT2, VIM, SYNE2, CFH, MUTYH, GLA, TP53, FLG, TARDBP,
RIPK1, RAPSN, PI4KB, F9, CADPS2, TPM1, CGB3, IRF7, PARP1, COL4A4, S100A9, NPPB, HRAS, GNRH1, FOXP3, IFT140, APOE, MT-ND5, GPR179, ATP7B, FRMD7, VCAN, MIR34B, MPO, PAPPA,
SON, NUP98, RHO, SMAD4, CBS, PAX6, LRP5, TNNI3
